Organism: Drosophila melanogaster
Source: Alliance of Genome Resources curated wild-type expression

Genes expressed here (2):
- nub (nubbin): (embryonic stage 12, RNA in situ) PMID:1685891; (embryonic stage 13, RNA in situ) PMID:1685891
- pdm2 (POU domain protein 2): (embryonic stage 12, RNA in situ) PMID:1685891; (embryonic stage 13, RNA in situ) PMID:1685891

Further genes annotated to more specific terms (16):
- dpp (decapentaplegic)
- NetA (Netrin-A)
- NetB (Netrin-B)
- htl (heartless)
- smid (smallminded)
- mtSSB (mitochondrial single stranded DNA-binding protein)
- slou (slouch)
- Antp (Antennapedia)
- mir-iab-4 (mir-iab-4 stem loop)
- ap (apterous)
- Dh44 (Diuretic hormone 44)
- Ubx (Ultrabithorax)
- T48 (Transcript 48)
- drl (derailed)
- nau (nautilus)
- Tl (Toll)

Structure: abdominal segment 2
Second most anterior segment of the abdomen.
Identifier: FBbt:00000023
Parent terms: is a anterior abdominal segment
Child terms with annotated genes: embryonic abdominal segment 2 (4); larval abdominal segment 2 (10); adult abdominal segment 2 (1); abdominal segment 2 anterior compartment (1)
